microRNA set: GABRG1
Species: Homo sapiens
Database: miEAA, NPInter mature

microRNAs (6):
- hsa-miR-1297
- hsa-miR-580-3p
- hsa-miR-3159
- hsa-miR-26a-2-3p
- hsa-miR-26b-3p
- hsa-miR-600
